microRNA set: negative regulation of nucleotide metabolic process
Species: Homo sapiens
Database: miEAA, miRPathDB GO Biological process mature

microRNAs (6):
- hsa-miR-130a-3p
- hsa-miR-130b-3p
- hsa-miR-21-5p
- hsa-miR-22-3p
- hsa-miR-223-3p
- hsa-miR-29b-3p
